Set: TYK-nu
Species: Homo sapiens
Database: Enrichr library DepMap CRISPR GeneDependency CellLines 2023
Set type: genes whose CRISPR knockout reduces the fitness of a cancer cell line
Resource: https://depmap.org/

Genes (644):
TAF5L, SETD2, MRGPRX3, MICOS10, YTHDF2, FCGR1A, SVBP, PARL, NDUFB11, TIMM50, KDM1A, E2F3, EMC4, DICER1, TRUB2, PCNP, KDM8, VPS45, CCND3, TKT, COG6, CNOT9, RRAGA, MRPS15, COASY,
ERCC1, RRP36, NDUFAF7, GADD45GIP1, TRAPPC13, ZNF143, PDSS1, LENG1, SPG21, MRPL54, CAMLG, XRCC4, PTPN2, PDE12, NDUFA10, IRF2, MED19, UNC45A, MTF1, UFL1, DIAPH3, EDC4, PPHLN1, NCLN, ARHGEF7,
POLG2, MTRF1L, TMEM50A, DPM1, LCE1F, CXADR, SMARCD1, ATP5PF, PARVB, GATA2, GLRX3, ASS1, LSM14A, CDK5RAP3, TSEN34, TRAPPC2L, EAF1, POLR1G, ZFX, TSLIG3B, COQ7, MRPL9, ZC3H13, IER3IP1, UQCRQ,
PCM1, AKR1B15, MAP3K7, DNAJB6, RPL35A, NPM1, ARAP3, PPP6R3, UBE2O, NUP58, HAPLN4, HID1, EEF1A1, VCL, GNL1, CDH5, MTRFR, RPRD1B, EMC2, PTCD1, AURKAIP1, MRPL48, RBM10, COG2, MPDU1,
NDUFA13, PDCD5, HEATR3, SLC25A28, ITGB1, MRPS17, UBE4B, NDUFS7, SREBF1, RARS2, GET1, CAND1, CARS2, NDUFAF3, COA6, TXNRD1, ARMC5, CEACAM6, RNF40, SLX9, IPO5, SNRPD3, EIF4E2, EEFSEC, SLC25A26,
REV3L, ADRM1, CTC1, DPM2, MYBL2, ODR4, SAP130, EHMT2, GGT1, YPEL1, RPL21, MRPL58, HNF1B, MYLIP, GMNN, H2AC7, NDUFA2, CNOT2, MCMBP, NFRKB, NIPA2, AARS2, DHRS4, FARS2, RPS10,
GANAB, BOLA3, DARS2, RPL7L1, FANCI, PTBP1, UBALD2, XRCC1, METTL17, AHCYL1, TAF1D, GPATCH1, STK40, CRK, CCDC93, LEMD2, BAP1, PPP5C, SYNCRIP, ADAM11, GIGYF2, MRPL16, SMG1, MKRN1, C3orf38,
CASC3, PFDN4, MTIF2, MPHOSPH8, SLMAP, ASB6, DNAJC19, MRPS2, RCOR1, SOX7, FASTKD5, CCDC137, WNT1, HOXD13, LHX5, POT1, SEPHS2, PPP6C, PPOX, RANBP1, COX5B, NGRN, KCND3, PAK2, MRPL51,
ADAT2, SLIRP, CAPRIN1, TRIR, VEZT, NAF1, ERAL1, RTN4IP1, TAF11, MRM2, VPS52, POLQ, YIPF5, NDUFC1, COA7, USP18, ADAT3, KRTAP9-6, RPL13A, STN1, RNF25, NDUFB4, RBM12, PTK2, ACAD9,
COX4I1, RPL6, AQP7, NDUFA6, PNKP, YES1, KDSR, NDE1, WDR59, SUMO2, NSMCE1, ATXN10, ARID2, LIG3, TSR3, SPTSSA, BSG, MIPEP, MED10, WWTR1, MRPL11, SP110, TSFM, TCERG1, QRSL1,
FAAP100, ACSL4, HAPLN2, RGP1, TRIM33, CELF1, PYURF, MRPL28, CLK2, BCS1L, ASH2L, CROCC, WAPL, NDUFS2, METTL5, TADA2B, MRPS28, ATP5PO, EARS2, WDR48, PRORP, NCOA5, TBC1D10B, RBSN, AASDHPPT,
STARD7, GLRX5, FIS1, RPS2, COX15, GLMN, YWHAZ, IDH3A, PITRM1, ZNF281, CYC1, SDHB, NAA30, MRPL47, TRMT10C, MIMS1, MTG1, COG4, DUSP5, RRN3, NDUFS1, C1QBP, CFDP1, ERCC6L, PLAGL2,
DIDO1, KRTAP19-7, MRPS25, PPP2R2A, CWC25, RSAD1, TFG, ITGAV, DOT1L, MMGT1, CCDC22, KRTAP13-3, ELOF1, MRM3, VMA21, RSU1, BET1, ACSL3, MPV17L2, COX6C, CXXC1, PI4KB, FBXO11, HDAC1, RAB7A,
THRAP3, CDS2, NME6, CPOX, UBIAD1, CUL2, ZNHIT1, GFM1, FAF2, TXNDC9, NASP, MRPL42, VTA1, ENO1, SSBP1, TADA3, PDZK1IP1, FDX1, LENG8, NGLY1, SLC39A10, MBTD1, FERMT2, ARPC2, MTERF4,
UBC, CERS2, UBA6, ASCC3, OLA1, IKBKG, NDUFS3, DCP2, NDUFB8, FBXO3, AIFM1, RIF1, TAF13, COX6B1, PDCL, VPS36, TLK1, TRIM9, DOLPP1, LARS2, MRPL40, MRPL17, EMC8, MRPL20, SCAF4,
MUC20, MCCD1, ATP5MG, SRSF9, ILK, KAT7, C9orf78, NSUN4, PAN2, DDX28, NAA35, COX11, MRPS18B, NR2C2AP, CYB5R4, PEAR1, HSD17B10, SIGLEC11, CREBBP, RNF168, CS, METTL1, SEPSECS, VPS29, MRPL19,
INTS4, TFPT, COX10, KRTAP21-1, HARS2, RNF11, UFC1, TIMM8A, SUPT7L, ZFC3H1, MANF, LAMTOR1, NSRP1, ARMC6, RMI2, ISCA1, WDR73, MRPL44, ZSWIM8, NDUFB1, PRDX1, TMEM242, GET4, ISG15, NISCH,
SPRR1B, MRPL15, NARS2, LMO2, KLHL11, E2F1, RNASEK, TEFM, MRE11, INS, REV1, EFNA3, PNRC2, RBM18, CANT1, STRIP1, GOLT1B, BRMS1, H2AC25, MRPL13, TUBB2B, LYL1, LAMTOR4, TAF6L, COQ3,
CDC50A, PRDM10, SPTLC2, MRPS27, PHF12, NRDC, NRAS, RAPGEF1, HEMK2, SRSF4, MRPS33, GTPBP8, SMAD4, SLC31A1, TFAP4, GGTLC1, COQ5, WDR70, CADM4, WARS2, KPNA4, MRPL22, RMND1, ORC3, MTFMT,
INO80D, MRPS35, SZRD1, IMPDH1, RPUSD4, TIPARP, LUC7L2, MRPL12, CDC25A, ZNFX1, PYGO2, FLII, COQ2, COG7, UNC50, FOXM1, PARS2, NFU1, ARID4B, RPSA, EDF1, CHD1, DPY30, APEX2, DCTN1,
RRAGC, F3, LCE2C, SREK1, APEH, RPL15, TPRKB, ORC2, UBE2Q1, HUS1, ALG10B, MRPL24, CABIN1, NDUFA5, IST1, MRPL18, TWNK, TAF3, TIPRL, FOXK1, SPNS1, FOSL1, DPM3, SMARCA2, PNISR,
PGAP2, RPL36A, CISD2, SHOC2, RPL23A, CNOT6L, SCYL1, TLN1, FUBP1, NRBF2, B3GNT5, WDR36, FLI1, USP32, FGFR1OP2, BCAR1, PEA15, MRPS9, BLM, NDUFB5, GATC, RBFA, TNS3, EMC1, USE1,
RHOF, CCNT1, CEPT1, CCS, MRPL14, KRTAP10-9, ZC3H7A, CYB5B, SMIM3, ZNF593, SULT1A1, RBM15, MAPK1, HMBS, SH3BP5L, SMARCAL1, SP2, CRYGD, UBA5, LDB1, NDUFB6, ZNF217, STAMBP, MRPL23, FANCD2,
NAA38, LCMT1, FANCM, TUFM, VPS16, MRPL50, KCTD10, MRPL3, VPS39, MRPS7, COA5, MRPS31, RANBP3, MRPS26, FOXC2, CSDE1, GEN1, ATXN7L3, RFWD3, NDUFV1, C1QTNF4, EP300, BRD2, TAGLN2, CACNB3,
FAM91A1, TADA1, MSL2, NDUFA9, FAM204A, MBTPS2, SDHA, IMMT, TEN1, CSK, MRPL46, MRPS6, IBA57, MT1F, MRPS18C, NCMAP, GATB, NDUFA8, DHX30, PTP4A1, UCHL5, MRPS30, KCNJ9, NDUFA3, RTRAF,
GTPBP2, ALG8, SUPT20H, PSTK, KMT2D, POLR2M, MIOS, KRTCAP2, POLG, UBE2G2, MIEF1, DUSP1, DDX1, UFM1, MRPL2, STAG2, SRRM2, PRRC2A, FAAP24
